Curated Gene Ontology annotations of one organism
Evidence codes: EXP inferred from experiment

lupeol synthase activity (molecular function, GO:0042299)
- OSC3 (Lupeol synthase OSC3): enables, EXP PMID:36082289

Organism: Ailanthus altissimus
